Gene set: gonadotropin excess
Species: Homo sapiens
Database: Harmonizome dataset HPO Gene-Disease Associations
Description: Overproduction of gonadotropins (FSH, LH) by the anterior pituitary gland. (Human Phenotype Ontology, HP_0000837)
Link: http://compbio.charite.de/hpoweb/showterm?id=HP:0000837
Set type: phenotype
Association: gene-phenotype associations by mapping disease genes to disease phenotypes
Measurement: association by data aggregation

Genes (9):
AR, LHCGR, HFM1, FOXL2, FSHR, STAG3, CNBP, HSD17B4, FMR1
